Organism: Nakaseomyces glabratus CBS 138
Source: Gene Ontology annotations
Aspect: molecular function
Evidence codes: IEA electronic annotation

Genes annotated directly (1):
- CAGL0E06556g: enables, IEA

GO term: mannosyl-inositol phosphorylceramide phospholipase activity
Catalysis of the reaction: mannosyl-inositol phosphorylceramide + H2O = C26-phytoceramide + mannosylphosphorylinositol.
Identifier: GO:0052714
Parent terms: is a inositol phosphorylceramide phospholipase activity
